Organism: Mus musculus
Source: Gene Ontology annotations
Aspect: biological process
Evidence codes: IEA electronic annotation; ISO sequence orthology; ISS sequence or structural similarity

Genes annotated directly (2):
- Dpep2 (dipeptidase 2): involved in, ISS; IEA; ISO
- Dpep1 (dipeptidase 1): involved in, ISS; IEA; ISO

GO term: leukotriene D4 catabolic process
The chemical reactions and pathways resulting in the breakdown of leukotriene D4.
Identifier: GO:1901749
Synonyms: leukotriene D4 breakdown; leukotriene D4 catabolism; leukotriene D4 degradation
Parent terms: is a leukotriene catabolic process; is a sulfur compound catabolic process; is a icosanoid catabolic process
